# NEUROG2 (neurogenin 2)

Organism: Homo sapiens
Source: ChEA3 tissue library, pancreas
Content: genes co-expressed with the factor in samples of this tissue

Co-expressed genes (300):
DYSF, KRT8P51, GPX1P2, NOP56P1, AD000091.3, HSPA9P1, KRT18P19, RPSAP14, FANCD2P2, RPS16P9, ABC13-47656900H15.1, CATSPERZ, GRK6P1, SDHAP3, PFN1P1, RP11-85G20.2, RPL29P7, TIMCCP1, LHX2, SLC30A3, KCNS1, EIF3FP3, RP5-1057J7.1, MAPKAPK3, RHBDL3,
CTC-232H10.1, RPSAP60, TM4SF19, HNRNPA1P34, FDX1P1, AC004231.7, RPS5P2, RTP3, KRT8P22, MARK2P14, GS1-184P14.2, TM4SF19-DYNLT2B, ATP6V0A4, EIF4A1P5, XRCC6P2, ERCC2, RP11-889L3.4, C20orf141, DHRS13, AC005722.4, KRT18P56, GAPDH, DPF2, KRTAP4-8, TECRP2,
KPRP, RPS23P8, STIP1P3, RPSAP49, KISS1, KRT18P10, KRT8P13, RP13-395E19.2, CHRNB1, RP5-1099D15.1, CTD-3214H19.4, RPL41P2, CAMKV, SDHA, RPL37P6, CH507-9B2.4, OSTF1P1, CTD-2545G14.7, RASGEF1C, NUP93, POC1A, NOC2LP2, RP11-219G10.1, GAREM2, ADCK2,
GOT2P2, RRP9, OTP, KIF17, RP11-343C2.9, COX6A1P2, RP11-346C16.4, RPSAP24, TGIF2-RAB5IF, KRT8P49, PDE4DIPP1, APEH, KRT18P40, GOT2P3, FANCG, RPSAP43, TMX2-CTNND1, ENO1, HMGA1P1, IMPDH2, UCP2, PARP4P2, PSPC1P2, CTB-162E12.1, DAGLB,
NLE1, RPL12P14, RP1-186E20.1, HYAL3, ANKRD2, UBQLN4P1, KRT18P28, MKI67P1, TPT1P1, NUP210, PSMD8, SUV39H1, C8orf58, NAT10, RP11-454K7.2, HMGN2P3, MCRS1, RPSAP4, DPF1, PI4K2A, DDB1, CERS1, EEF1G, CAD, BRSK2,
RPS26P6, KRT8P32, GFY, ALOXE3, RPSA, CYC1, ARMC6, GDF1, CCDC86, RP11-309L24.6, HNRNPA1P61, DEFB103A, SNX17, KRT8P5, AC243587.1, HMGN2P5, IFITM9P, TUBB8P10, LRRC20, DEFB103B, TSPAN4, RP11-101E3.5, RPSAP8, WNT5B, KRT18P18,
CTB-102L5.4, RPSAP76, NACA3P, AC092718.1, RPL36AP6, MT1B, SCN5A, KRT8P2, HNRNPLP2, ERAL1, SEMA4F, EIF4BP1, ATRIP, ADISSP, POU3F2, RP4-725G10.3, ELAC2, RP5-1166A24.1, TUBA1C, LDHAP3, RPSAP7, RPSAP2, CHST14, RP11-350E12.5, PUF60,
AC004129.7, AC024592.12, ACTN4P1, BST1, TUBB8P7, DAMA-236L13.20, HNRNPA1P13, CKS1BP7, RP11-276H19.4, ADAM11, UBA1, CTC-360G5.8, SPINDOC, OTX1, RP11-393N4.2, RPL37P10, KRTDAP, RP11-259P15.3, MCM2, CTD-2301A4.1, NCAN, IFRD2, PPP1R14BP3, RPSAP1, SIRPAP1,
LBX1, KRT18P29, CNN2P1, TSPAN17, RP11-34P1.2, DDX49, RP11-110J1.2, GLRXP3, LETM1P2, C19orf33, AL356585.1, AL356585.2, RGS9BP, RP11-60C6.5, PANK4, CDK4, KRTAP4-9, RPL7AP11, RP11-805F19.4, CNTN2, NUP210P2, RP11-83J16.3, SLX9P1, MMS19, PKN3,
POLRMTP1, GAPDHP31, ABCF2P1, CTD-2518G19.1, TUBB4B, CFL1P2, HMGN2P6, MRPL49, NLRP2B, GTF3C5, KRT8P8, RPSAP63, CTD-3148I10.9, KRT18P55, KRT33B, RP11-372E1.1, ADIG, RP1-249H1.3, TMEM221, ASIC1, CPNE2, RRP7A, MTHFSD, AC087650.1, VAC14,
DMKN, RP11-82H13.2, RP11-343C2.11, RPL39P5, RPL23AP51, PPP2R5D, BYSL, NKX2-8, RP11-638O6.1, PPIAP3, PHF19, RANP1, CTIF, AC006486.9, DUX4L31, RPUSD3, VSTM1, SEMA5B, KRT8P35, CDC20, RAB1B, FANCE, PLK1, PGDP1, SF3B3,
RP11-96L14.7, H2AX, CNN2P4, SCAP, KRT8P7, XPO5, EEF1DP1, OPRL1, SRM, E2F4, CELSR2, HS1BP3, GPR137, PRDM11, TXNRD2, MYBL2, UQCRC1, CENPM, TP53, RPL23AP29, NHLH1, APC2, PTDSS2, BAK1, ELP6
